GO term: telomeric D-loop disassembly
Species: Gallus gallus
Database: Gene Ontology annotations
Description: A telomere loop disassembly process that results in the disassembly of telomeric D-loops. A telomeric D-loop is a three-stranded DNA displacement loop that forms at the site where the telomeric 3' single-stranded DNA overhang (formed of the repeat sequence TTAGGG in mammals) is tucked back inside the double-stranded component of telomeric DNA molecule, thus forming a t-loop or telomeric-loop and protecting the chromosome terminus.
Identifier: GO:0061820
Parent terms: is a telomeric loop disassembly
Aspect: biological process
Evidence codes: IBA biological aspect of ancestor; IEA electronic annotation

Genes annotated directly (1):
- TERF2 (telomeric repeat binding factor 2): involved in, IBA

Genes annotated directly: involved in, IEA (6):
- TERF1 (telomeric repeat binding factor 1)
- LOC101748706 (ATP-dependent DNA helicase Q4-like)
- POT1 (protection of telomeres 1)
- WRN (Werner syndrome RecQ like helicase)
- SLX4 (SLX4 structure-specific endonuclease subunit homolog)
- BLM (Bloom syndrome RecQ like helicase)
